glycerophospholipid metabolic process
Xenopus laevis, Gene Ontology annotations

The chemical reactions and pathways involving glycerophospholipids, any derivative of glycerophosphate that contains at least one O-acyl, O-alkyl, or O-alkenyl group attached to the glycerol residue.

Identifier: GO:0006650
Synonyms: glycerophospholipid metabolism; phosphoglyceride metabolic process; phosphoglyceride metabolism
Parent terms: is a phospholipid metabolic process; is a glycerolipid metabolic process
Child terms with annotated genes: GPI anchor metabolic process (25); phosphatidylserine metabolic process (3); phosphatidylethanolamine metabolic process (5); CDP-diacylglycerol metabolic process (6); phosphatidylcholine metabolic process (13); phosphatidylglycerol metabolic process (1); phosphatidic acid metabolic process (5); glycerophospholipid biosynthetic process (85); glycerophospholipid catabolic process (2); phosphatidylinositol metabolic process (43); 1-phosphatidyl-1D-myo-inositol 4,5-bisphosphate metabolic process (1); lysobisphosphatidic acid metabolic process (2)
Aspect: biological process
Evidence codes: IEA electronic annotation

Genes annotated directly: acts upstream of or within, IEA (4):
- gnpat.S (glyceronephosphate O-acyltransferase S homeolog)
- abhd4.S (abhydrolase domain containing 4 S homeolog)
- pgp.L (phosphoglycolate phosphatase L homeolog)
- abhd4.L (abhydrolase domain containing 4 L homeolog)

Further genes annotated to more specific terms (127):
- abhd1 (abhydrolase domain containing 3)
- abhd1.S (abhydrolase domain containing 1 S homeolog)
- abhd3.L (abhydrolase domain containing 3 L homeolog)
- abhd3.S (abhydrolase domain containing 3 S homeolog)
- abhd6.L (abhydrolase domain containing 6 L homeolog)
- abhd6.S (abhydrolase domain containing 6 S homeolog)
- bpnt1.L (3'(2'), 5'-bisphosphate nucleotidase 1 L homeolog)
- bpnt2.L (3'(2'), 5'-bisphosphate nucleotidase 2 L homeolog)
- bpnt2.S (3'(2'), 5'-bisphosphate nucleotidase 2 S homeolog)
- cdipt.L (CDP-diacylglycerol--inositol 3-phosphatidyltransferase L homeolog)
- cds1.L (CDP-diacylglycerol synthase 1 L homeolog)
- cds2.L (CDP-diacylglycerol synthase 2 L homeolog)
- cds2.S (CDP-diacylglycerol synthase 2 S homeolog)
- cept1.S (choline/ethanolamine phosphotransferase 1 S homeolog)
- chpt1.L (choline phosphotransferase 1 L homeolog)
- chpt1.S (choline phosphotransferase 1 S homeolog)
- dgke.L (diacylglycerol kinase epsilon L homeolog)
- dgke.S (diacylglycerol kinase epsilon S homeolog)
- dpm1.L (dolichyl-phosphate mannosyltransferase polypeptide 1, catalytic subunit L homeolog)
- dpm1.S (dolichyl-phosphate mannosyltransferase polypeptide 1, catalytic subunit S homeolog)
- enpp2.L (ectonucleotide pyrophosphatase/phosphodiesterase 2 L homeolog)
- enpp2.S (ectonucleotide pyrophosphatase/phosphodiesterase 2 S homeolog)
- fig4.L (FIG4 phosphoinositide 5-phosphatase L homeolog)
- gpam.L (glycerol-3-phosphate acyltransferase, mitochondrial L homeolog)
- gpam.S (glycerol-3-phosphate acyltransferase, mitochondrial S homeolog)
- gpat3.L (glycerol-3-phosphate acyltransferase 3 L homeolog)
- impa1.L (inositol(myo)-1(or 4)-monophosphatase 1 L homeolog)
- impa1.S (inositol(myo)-1(or 4)-monophosphatase 1 S homeolog)
- impa2.L (inositol(myo)-1(or 4)-monophosphatase 2 L homeolog)
- impa2.S (inositol(myo)-1(or 4)-monophosphatase 2 S homeolog)
- inpp1.L (inositol polyphosphate-1-phosphatase L homeolog)
- inpp5a.2.L (inositol polyphosphate-5-phosphatase, 40kDa, gene 2 L homeolog)
- inpp5a.L (inositol polyphosphate-5-phosphatase A L homeolog)
- inpp5a.S (inositol polyphosphate-5-phosphatase A S homeolog)
- inpp5b.L (inositol polyphosphate-5-phosphatase B L homeolog)
- inpp5d.L (inositol polyphosphate-5-phosphatase D L homeolog)
- inpp5d.S (inositol polyphosphate-5-phosphatase D S homeolog)
- inpp5j.L (inositol polyphosphate-5-phosphatase J L homeolog)
- inpp5k.L (inositol polyphosphate-5-phosphatase K L homeolog)
- inppl1a.L (inositol polyphosphate phosphatase-like 1a L homeolog)
- inppl1b.L (inositol polyphosphate phosphatase-like 1B L homeolog)
- lipi.L (lipase, member I L homeolog)
- lipi.S (lipase, member I S homeolog)
- mboat7.L (membrane bound O-acyltransferase domain containing 7 L homeolog)
- mppe1.L (metallophosphoesterase 1 L homeolog)
- mtmr1.L (myotubularin related protein 1 L homeolog)
- mtmr3.L (myotubularin related protein 3 homeolog L)
- mtmr3.S (myotubularin related protein 3 homeolog S)
- mtmr4.L (myotubularin related protein 4 L homeolog)
- mtmr4.S (myotubularin related protein 4 S homeolog)
- mtmr7.L (myotubularin related protein 7 L homeolog)
- ocrl.L (oculocerebrorenal syndrome of Lowe L homeolog)
- ocrl.S (oculocerebrorenal syndrome of Lowe S homeolog)
- pcyt1a.L (phosphate cytidylyltransferase 1A, choline L homeolog)
- pcyt1b.S (phosphate cytidylyltransferase 1B, choline S homeolog)
- pcyt2.L (phosphate cytidylyltransferase 2, ethanolamine L homeolog)
- pemt.L (phosphatidylethanolamine N-methyltransferase L homeolog)
- pgap2.L (post-GPI attachment to proteins 2 L homeolog)
- pgap3.L (post-GPI attachment to proteins 3 L homeolog)
- pgap4.L (post-GPI attachment to proteins GalNAc transferase 4 L homeolog)
- pgs1.S (phosphatidylglycerophosphate synthase 1 S homeolog)
- pi4k2a.L (phosphatidylinositol 4-kinase type 2 alpha L homeolog)
- pi4k2b.L (phosphatidylinositol 4-kinase type 2 beta L homeolog)
- pi4k2b.S (phosphatidylinositol 4-kinase type 2 beta S homeolog)
- pi4ka.L (phosphatidylinositol 4-kinase, catalytic, alpha L homeolog)
- pi4ka.S (phosphatidylinositol 4-kinase, catalytic, alpha S homeolog)
- pi4kb.L (phosphatidylinositol 4-kinase, catalytic, beta L homeolog)
- piga.L (phosphatidylinositol glycan anchor biosynthesis class A L homeolog)
- pigb.S (phosphatidylinositol glycan anchor biosynthesis class B S homeolog)
- pigc.L (phosphatidylinositol glycan anchor biosynthesis class C L homeolog)
- pigc.S (phosphatidylinositol glycan anchor biosynthesis class C S homeolog)
- pigf.L (phosphatidylinositol glycan anchor biosynthesis class F L homeolog)
- pigf.S (phosphatidylinositol glycan anchor biosynthesis class F S homeolog)
- pigg.S (phosphatidylinositol glycan anchor biosynthesis class G S homeolog)
- pigk.S (phosphatidylinositol glycan anchor biosynthesis class K S homeolog)
- pigl.L (phosphatidylinositol glycan anchor biosynthesis class L L homeolog)
- pigm.L (phosphatidylinositol glycan anchor biosynthesis class M L homeolog)
- pign.S (phosphatidylinositol glycan anchor biosynthesis class N S homeolog)
- pigo.L (phosphatidylinositol glycan anchor biosynthesis class O L homeolog)
- pigp.L (phosphatidylinositol glycan anchor biosynthesis class P L homeolog)
- pigq.L (phosphatidylinositol glycan anchor biosynthesis class Q L homeolog)
- pigq.S (phosphatidylinositol glycan anchor biosynthesis class Q S homeolog)
- pigs.L (phosphatidylinositol glycan anchor biosynthesis class S L homeolog)
- pigu.L (phosphatidylinositol glycan anchor biosynthesis class U L homeolog)
- pigw.S (phosphatidylinositol glycan anchor biosynthesis class W S homeolog)
- pigx.L (phosphatidylinositol glycan anchor biosynthesis class X L homeolog)
- pik3c2a.L (phosphatidylinositol-4-phosphate 3-kinase catalytic subunit type 2 alpha L homeolog)
- pik3c2a.S (phosphatidylinositol-4-phosphate 3-kinase catalytic subunit type 2 alpha S homeolog)
- pik3c3.L (phosphatidylinositol 3-kinase catalytic subunit type 3 L homeolog)
- pik3ca.S (phosphatidylinositol-4,5-bisphosphate 3-kinase catalytic subunit alpha S homeolog)
- pik3cb.L (phosphatidylinositol-4,5-bisphosphate 3-kinase catalytic subunit beta L homeolog)
- pik3cb.S (phosphatidylinositol-4,5-bisphosphate 3-kinase catalytic subunit beta S homeolog)
- pik3cg.S (phosphatidylinositol-4,5-bisphosphate 3-kinase catalytic subunit gamma S homeolog)
- pik3r1.S (phosphoinositide-3-kinase regulatory subunit 1 S homeolog)
- pikfyve.L (phosphoinositide kinase, FYVE finger containing L homeolog)
- pip4k2a.L (phosphatidylinositol-5-phosphate 4-kinase, type II, alpha L homeolog)
- pip4k2a.S (phosphatidylinositol-5-phosphate 4-kinase S homeolog, type II, alpha)
- pip4k2b.L (phosphatidylinositol-5-phosphate 4-kinase, type II, beta L homeolog)
- pip4k2b.S (phosphatidylinositol-5-phosphate 4-kinase, type II, beta S homeolog)
- pip4k2c.L (phosphatidylinositol-5-phosphate 4-kinase, type II, gamma L homeolog)
- pip4k2c.S (phosphatidylinositol-5-phosphate 4-kinase, type II, gamma S homeolog)
- pip4p1.L (phosphatidylinositol-4,5-bisphosphate 4-phosphatase 1 L homeolog)
- pip4p1.S (phosphatidylinositol-4,5-bisphosphate 4-phosphatase 1 S homeolog)
- pip4p2.L (phosphatidylinositol-4,5-bisphosphate 4-phosphatase 2 L homeolog)
- pip4p2.S (phosphatidylinositol-4,5-bisphosphate 4-phosphatase 2 S homeolog)
- pip5k1a.S (phosphatidylinositol-4-phosphate 5-kinase, type I, alpha S homeolog)
- pip5k1b.L (phosphatidylinositol-4-phosphate 5-kinase, type I, beta L homeolog)
- pip5k1c.S (phosphatidylinositol-4-phosphate 5-kinase, type I, gamma S homeolog)
- pip5kl1.S (phosphatidylinositol-4-phosphate 5-kinase-like 1 S homeolog)
- pisd.L (phosphatidylserine decarboxylase L homeolog)
- pisd.S (phosphatidylserine decarboxylase S homeolog)
- pisdl.L (phosphatidylserine decarboxylase like L homeolog)
- pld1.L (phospholipase D1 L homeolog)
- pld1.S (phospholipase D1 S homeolog)
- pld2.L (phospholipase D2 L homeolog)
- ptdss1.S (phosphatidylserine synthase 1 S homeolog)
- ptdss2.L (phosphatidylserine synthase 2 L homeolog)
- ptdss2.S (phosphatidylserine synthase 2 S homeolog)
- pten.L (phosphatase and tensin homolog L homeolog)
- pten.S (phosphatase and tensin homolog S homeolog)
- sacm1l.L (SAC1 like phosphatidylinositide phosphatase L homeolog)
- synj1.L (synaptojanin 1 L homeolog)
- synj1.S (synaptojanin 1 S homeolog)
- tmem150a.L (transmembrane protein 150A L homeolog)
- uvrag.L (UV radiation resistance associated L homeolog)
- uvrag.S (UV radiation resistance associated S homeolog)
- vac14.L (Vac14 homolog L homeolog)
